inositol tetrakisphosphate kinase activity (GO:0051765)
Homo sapiens, miEAA, GO Annotations indirect mature

microRNAs (117):
hsa-miR-519a-3p, hsa-miR-23a-3p, hsa-miR-519c-3p, hsa-miR-1257, hsa-miR-6073, hsa-miR-378g, hsa-miR-921, hsa-miR-339-5p, hsa-miR-193b-3p, hsa-miR-548aa, hsa-miR-3606-5p, hsa-miR-6124, hsa-miR-670-5p, hsa-miR-6752-3p, hsa-miR-5680, hsa-miR-20a-5p, hsa-miR-5006-3p, hsa-miR-941, hsa-miR-873-5p, hsa-miR-1276, hsa-miR-548ar-5p, hsa-miR-642b-3p, hsa-miR-548g-3p, hsa-miR-548ab, hsa-miR-548b-5p,
hsa-miR-4437, hsa-miR-548as-5p, hsa-miR-4280, hsa-miR-548j-5p, hsa-miR-3660, hsa-miR-548w, hsa-miR-183-5p, hsa-miR-130b-3p, hsa-miR-500b-3p, hsa-miR-548ap-5p, hsa-miR-548ak, hsa-miR-548a-5p, hsa-miR-559, hsa-miR-106b-5p, hsa-miR-8485, hsa-miR-4790-3p, hsa-miR-3916, hsa-miR-3125, hsa-miR-331-3p, hsa-miR-548t-3p, hsa-miR-6792-3p, hsa-miR-548au-5p, hsa-miR-548ay-5p, hsa-miR-8067, hsa-miR-548at-3p,
hsa-miR-561-5p, hsa-miR-20b-3p, hsa-miR-362-3p, hsa-miR-548ay-3p, hsa-miR-642a-3p, hsa-miR-548d-5p, hsa-miR-590-3p, hsa-miR-6830-5p, hsa-miR-4755-5p, hsa-miR-130a-3p, hsa-miR-6719-3p, hsa-miR-548as-3p, hsa-miR-548ae-5p, hsa-miR-6850-3p, hsa-miR-548n, hsa-miR-4691-5p, hsa-miR-668-5p, hsa-miR-6730-3p, hsa-miR-301a-5p, hsa-miR-6791-5p, hsa-miR-4311, hsa-miR-4738-5p, hsa-miR-3666, hsa-miR-548y, hsa-miR-548h-5p,
hsa-miR-93-5p, hsa-miR-1228-3p, hsa-miR-4446-5p, hsa-miR-498-5p, hsa-miR-329-3p, hsa-miR-133b, hsa-miR-548am-5p, hsa-miR-583, hsa-miR-548ad-5p, hsa-miR-6813-3p, hsa-miR-548aq-5p, hsa-miR-4313, hsa-miR-301b-5p, hsa-miR-519b-3p, hsa-miR-519d-3p, hsa-miR-1183, hsa-miR-548i, hsa-miR-454-3p, hsa-miR-4428, hsa-miR-548c-5p, hsa-miR-3914, hsa-miR-4292, hsa-miR-335-5p, hsa-miR-548o-5p, hsa-miR-410-3p,
hsa-miR-186-5p, hsa-miR-3065-5p, hsa-miR-17-5p, hsa-miR-6859-5p, hsa-miR-20b-5p, hsa-miR-939-3p, hsa-miR-4295, hsa-miR-548bb-5p, hsa-miR-301a-3p, hsa-miR-203a-3p, hsa-miR-548ap-3p, hsa-miR-133a-3p, hsa-miR-4674, hsa-miR-4526, hsa-miR-301b-3p, hsa-miR-142-3p, hsa-miR-6508-5p
